Relations of Homo sapiens TRMT11 in MSigDB transcription factor motif sets, through Pathway Commons

TRMT11 has its expression controlled by MAZ; NRF1.